Organism: Homo sapiens
Source: ChEA3, ARCHS4 co-expression library
Content: the 300 genes whose expression follows the factor's most closely across public RNA-seq samples

Co-expressed genes (300):
RFLNB, EDEM3, CAPRIN1, EIF4G2, CNOT1, FEM1B, HNRNPK, RBM12, CANX, HNRNPU, NUFIP2, TMPO, EIF4B, TNPO1, DHX9, NRAS, G3BP2, NONO, LRPPRC, NUP153, ELOCP4, TRIM60P10Y, NMTRS-TGA3-1, IGHD1-1, IGHD1-14,
IGHD1-20, IGHD1-26, IGHD1-7, IGHD1OR15-1A, IGHD1OR15-1B, IGHD2-21, IGHD4-11, IGHD4-17, IGHD4-23, IGHD4-4, IGHD4OR15-4A, IGHD4OR15-4B, IGHD5-12, IGHD5-18, IGHD5-24, IGHD5-5, IGHD5OR15-5A, IGHD5OR15-5B, IGHD6-13, IGHD6-19, IGHD6-25, IGHD6-6, IGHD7-27, IGHVIII-22-2, TRBD1,
TRDD1, TRDD2, TRDD3, IPO7, XPO1, KRTAP5-14P, IGHD3OR15-3A, IGHD3OR15-3B, SRSF1, TSPY21P, PANK3, ELOCP13, TSPY16P, ACTR2, UHMK1, YWHAEP2, MTND3P3, IGHD2OR15-2A, IGHD2OR15-2B, ELOCP9, SP1, API5, PRPF8, TMEM123, CDY8P,
TOPBP1, NUP205, CSDE1, ZNF24, PRKDC, SCYL2, MTND3P20, CAND1, PTBP3, HNRNPC, NUDT21, GTF2I, ELOCP10, ELOCP34, SERF2, ZNF664, KDM1B, TOMM20, CLTC, CREBZF, IGKV2D-36, EEF1G, SELENOI, PPP4R3B, FUBP1,
SERBP1, ROMO1, LMNB1, TRIP12, CRIPTOP1, MED13, BRK1P2, USP9YP24, RLIM, ELOB, DDX3X, ZC3H11A, G3BP1, CKAP5, UBA2, UBQLN1, POLR2L, PDS5A, RB1, IGHVII-67-1, HNRNPA1, NUP133, RAD21, ATP11B, RNF169,
BCLAF1, DCAF7, LBR, GDI2, ELOCP17, ICE1, SPCS3, DHX15, PAPOLA, UBAP2L, NUP155, BLTP2, HEATR1, NDUFA3, RPL4, ZDHHC20, IPO5, COX5B, ZSCAN29, TMEM134, KLHL15, SFPQ, NEMP1, SF3B1, CCDC117,
PUM1, UBE2V1P7, SF3B3, AP2B1, RBMY2UP, DICER1, OSBPL8, PHF6, ANAPC1, BRI3, CCNJ, PAK2, RBM12B, DENND11, NSD1, UQCR11, TPT1, WDR82, PRKAR1A, CRKL, RIF1, KIF5B, TM9SF3, NUP58, NDUFA11,
EMB, TET3, EEF2, EFR3A, EXOC5, TPR, ARL5B, CSE1L, SMC1A, AP1G1, HS2ST1, BTBD1, TOMM70, HUWE1, XPOT, OPA1, YWHAQ, DLX2, SMG7, DDX21, PHPT1, NDUFA13, PI4K2B, TMEM258, RPS4X,
SMCR8, FAM168B, RILPL1, TRAPPC5, DHX40, STT3B, CDKN1B, GTF3C4, FAAP20, UBL5, ARCN1, RPRD1A, CHML, UQCR10, MTPN, RACGAP1, ZNHIT1, CBX5, KIF11, NAA50, EIF3E, ANAPC11, VBP1, URB2, SYNCRIP,
TMED7, USP38, CUL4B, NUS1, CERS6, SP3, ABHD17AP7, FAR1, PTPN11, EEF1A1, IARS1, HAUS6, DDX17, CCT8, SDE2, STRN, CDC50A, SPICE1, ST13, SMARCAD1, TCEA1, ZBTB39, CPSF6, LSM14A, RAB10,
USP1, IARS2, ZFP91, PET100, ZNF146, SELENOM, NDUFAF3, PLS3, ABCE1, UBR5, GNA13, AGPS, HNRNPL, RBM27, NAA38, TASOR2, ARL5A, NUP210, SCAF8, RRN3, NDC1, HSDL1, PJA2, POLA1, SPIRE2,
WAPL, USP24, AAMDC, CTNNB1, ZKSCAN8, TUBB, ATP5ME, CLN3, DDX6, TMED5, NDUFA2, KDM3B, UQCRQ, EIF4H, ELOCP11, ELOCP16, MED13L, UBE3C, GABPA, ARHGAP11A, BTAF1, ATAD1, PPP1R15B, PUM2, HIPK1

Transcription factor: ZBTB33 (zinc finger and BTB domain containing 33)
